Disease: age related macular degeneration 12
Species: Danio rerio
Database: Alliance of Genome Resources disease annotations
Description: An age related macular degeneration conferred by mutation in the CX3CR1 gene on chromosome 3p22.
Identifier: DOID:0110024
Synonyms: ARMD12
Parent terms: is a age related macular degeneration
Evidence codes: IEA electronic annotation

Associated genes (1):
- ccr2 (C-C motif chemokine receptor 2): implicated via orthology, IEA based on CX3CR1 (Hsa), Cx3cr1 (Mmu)
